Organism: Danio rerio
Source: FishEnrichr library GO Biological Process 2018
Set type: genes annotated to a Gene Ontology biological process

Genes (20):
- cxcl12a (C-X-C motif chemokine ligand 12a)
- fgf10a (fibroblast growth factor 10a)
- insm1a (INSM transcriptional repressor 1a)
- ackr3a (atypical chemokine receptor 3a)
- tmie (transmembrane inner ear)
- fgf3 (fibroblast growth factor 3)
- ntrk2b (neurotrophic tyrosine kinase, receptor, type 2b)
- hoxb8a (homeobox B8a)
- anos1a (anosmin 1a)
- apc (APC regulator of WNT signaling pathway)
- src (SRC proto-oncogene, non-receptor tyrosine kinase)
- cxcr4b (C-X-C motif chemokine receptor 4b)
- ext2 (exostosin glycosyltransferase 2)
- esr1 (estrogen receptor 1)
- gnb1a (G protein subunit beta 1a)
- tgfb1a (transforming growth factor, beta 1a)
- itchb (itchy E3 ubiquitin protein ligase b)
- ackr3b (atypical chemokine receptor 3b)
- gnb1b (G protein subunit beta 1b)
- sh3pxd2aa (SH3 and PX domains 2Aa)

Gene set: neuromast primordium migration (GO:0048883)
